# p0037

Organism: Homo sapiens
Source: Harmonizome dataset GeneRIF Biological Term Annotations
Set type: biological term
Association: gene-biological term associations from literature-supported statements describing functions of genes
Measurement: association by literature curation

Genes (7):
- ADIPOQ (adiponectin, C1Q and collagen domain containing)
- ERCC1 (ERCC excision repair 1, endonuclease non-catalytic subunit)
- GNB3 (G protein subunit beta 3)
- PRKDC (protein kinase, DNA-activated, catalytic subunit)
- TACSTD2 (tumor associated calcium signal transducer 2)
- XRCC5 (X-ray repair cross complementing 5)
- XRCC6 (X-ray repair cross complementing 6)
